# igf-1

Organism: Homo sapiens
Source: Harmonizome dataset Phosphosite Textmining Biological Term Annotations
Set type: biological term
Association: protein-biological term associations by occurrence of biological term in abstracts of publications describing phosphosite on protein
Measurement: association by text-mining

insulin-like growth factor 1 (somatomedin C). The protein encoded by this gene is similar to insulin in function and structure and is a member of a family of proteins involved in mediating growth and development. The encoded protein is processed from a precursor, bound by a specific receptor, and secreted. Defects in this gene are a cause of insulin-like growth factor I deficiency. Several transcript variants encoding different isoforms have been found for this gene.[provided by RefSeq, Mar 2009] (NCBI Entrez Gene Database, 3479)

Genes (52):
- PFKFB2 (6-phosphofructo-2-kinase/fructose-2,6-biphosphatase 2)
- TBC1D1 (TBC1 domain family member 1)
- FOXO1 (forkhead box O1)
- EIF4E (eukaryotic translation initiation factor 4E)
- CARHSP1 (calcium regulated heat stable protein 1)
- MAPKAPK2 (MAPK activated protein kinase 2)
- TP53 (tumor protein p53)
- MAPK15 (mitogen-activated protein kinase 15)
- BIRC5 (baculoviral IAP repeat containing 5)
- STK38L (serine/threonine kinase 38 like)
- PDPK1 (3-phosphoinositide dependent protein kinase 1)
- SHC1 (SHC adaptor protein 1)
- BRCA1 (BRCA1 DNA repair associated)
- AKT1 (AKT serine/threonine kinase 1)
- HK2 (hexokinase 2)
- CACNA1C (calcium voltage-gated channel subunit alpha1 C)
- CAV2 (caveolin 2)
- PDE3A (phosphodiesterase 3A)
- CNGA1 (cyclic nucleotide gated channel subunit alpha 1)
- IRS1 (insulin receptor substrate 1)
- MAPK1 (mitogen-activated protein kinase 1)
- RAF1 (Raf-1 proto-oncogene, serine/threonine kinase)
- MAPK3 (mitogen-activated protein kinase 3)
- METTL1 (methyltransferase 1, tRNA methylguanosine)
- CACNA1D (calcium voltage-gated channel subunit alpha1 D)
- FOXG1 (forkhead box G1)
- MITF (melanocyte inducing transcription factor)
- PREX1 (phosphatidylinositol-3,4,5-trisphosphate dependent Rac exchange factor 1)
- AR (androgen receptor)
- GSK3B (glycogen synthase kinase 3 beta)
- HTT (huntingtin)
- FOXO3 (forkhead box O3)
- BLVRA (biliverdin reductase A)
- MME (membrane metalloendopeptidase)
- SGK1 (serum/glucocorticoid regulated kinase 1)
- ADCY6 (adenylate cyclase 6)
- NUAK1 (NUAK family kinase 1)
- CCND1 (cyclin D1)
- IRS2 (insulin receptor substrate 2)
- BAD (BCL2 associated agonist of cell death)
- RPS6KB1 (ribosomal protein S6 kinase B1)
- CNGB1 (cyclic nucleotide gated channel subunit beta 1)
- TBC1D4 (TBC1 domain family member 4)
- STAT3 (signal transducer and activator of transcription 3)
- IGF1R (insulin like growth factor 1 receptor)
- ARHGAP5 (Rho GTPase activating protein 5)
- PRKCZ (protein kinase C zeta)
- INSR (insulin receptor)
- GSK3A (glycogen synthase kinase 3 alpha)
- NOS3 (nitric oxide synthase 3)
- CREB1 (cAMP responsive element binding protein 1)
- EIF4EBP1 (eukaryotic translation initiation factor 4E binding protein 1)
